Gene set: mantle zone of VTTh
Species: Mus musculus (genes given as human orthologs)
Database: Harmonizome dataset Allen Brain Atlas Adult Mouse Brain Tissue Gene Expression Profiles
Set type: tissue
Association: gene-tissue associations by differential expression of gene across tissues
Measurement: gene expression by in situ hybridization

High expression (242):
GIP GHDC IFIT2 MAP3K21 AMN IRF2 SLCO1B3 IL9R GRXCR1 REEP2 MEX3C PGM5 TNNT1 OR4K2 PSTPIP1 STAG3 PRDM6 OAZ3 PPP1R27 KLHL25 OSMR TRIP13 LHFPL2 ADGRF5 ACTL9
CTSF CEMIP2 EPHA2 GJB3 TPH1 CES5A BTBD16 SHISA9 CD93 BPIFB3 GBP6 IFT57 GTF2H4 NLRP4 PHEX SFMBT2 TLE1 LYPD6 ATM PCDHA2 GPR3 SERPINB2 BCL7C KNTC1 KLRB1
PDCD1LG2 TTC19 FBXL8 RPGR UNC13C FZD5 ZP3 OTOP3 EPHA1 HSF2BP TDRD5 CAVIN4 ACOT4 NUP37 SURF6 YBEY SLC22A25 DUSP12 PPIE EIF5A KRT8 BTC LAT SAA2-SAA4 GABRA4
IRF6 MRPS28 ZFAT RGS16 TCF7L2 NDUFS3 HAUS6 RNF112 ACOT1 C16orf96 LARP7 SLC25A45 CD44 TPRG1 BTBD6 AGFG1 VAC14 ZCCHC7 CEL MINDY3 SLC25A41 IL5 SLC29A1 SLC22A2 BMERB1
CCDC169-SOHLH2 CBLN4 GPR12 ABHD12B WFDC1 TACC3 SNX29 CTLA4 USP51 GNRH1 ACSM5 TRPA1 CLVS2 IRAG1 XYLT2 GGPS1 NUDT13 ADARB1 ZBTB6 PLCB4 GGT7 WDR38 TSPOAP1 TXK CCNO
SYT9 TANC1 RSRC1 SLC35E4 TNFRSF25 UGT1A1 SEPTIN10 FBXL21P TBC1D22A IER3 NTNG1 DDX4 PTPN3 C4orf51 CTNND1 AP3D1 TDO2 GJC1 KCNC2 PLEKHG1 RHOB SPTLC2 GFRA4 MB21D2 NANS
VANGL1 ZMAT4 NADK2 POU4F3 CTRC UGT2A1 VSIG8 SRA1 FGFBP3 RAP1GAP SLITRK3 TSPAN14 DIPK1C WNT5B C9orf152 ALK BNIPL MLYCD RAB37 STXBP6 PTPN11 PPIA PLIN1 BLOC1S4 NOXRED1
LYPD6B RRP9 CCDC136 DCAKD PRKCD ADARB2 SCUBE2 CCDC85A PDP1 TAFA4 ADAMTS15 EEF1AKMT2 LCP2 NFKBIL1 TELO2 PKDREJ B4GALT5 SCAF11 VPS18 FAM110B OR52I2 GDPD5 SH3D19 THOC1 PSMD6
RASL10A PPP2R5D NDUFS4 RPL11 PRSS58 ARHGAP29 SULT1C2 ERCC6L2 BOK WFDC8 SHISAL1 STX5 MFAP3 TTC8 PALM2AKAP2 AMOTL1 ZNF804A GPC4 NSMF DPY19L2 BOD1L1 C21orf91 OR1J1 IL1RAP SPAM1
KLK10 RNF220 SORBS1 LHFPL6 AXIN2 NCK1 CACNA1C REV1 PKP2 TH CBLN2 PRKD2 ZNF423 CRY1 SLITRK6 SEPTIN5 PRMT7

Low expression (208):
TIGD3, CIMAP1C, ELF3, SLC67A2, TAS2R40, SLC30A10, CIMIP5, ARTN, PINX1, FEZF1, RUBCNL, SYT5, LIPH, OR1D2, HYKK, KLF11, ALPG, LEO1, DUSP13B, CEACAM19, CDC42BPG, CRTAM, GARIN2, TAS2R7, KATNBL1,
CDKL4, ALDH16A1, PCDHB14, SLC5A11, PARD3B, TRMT9B, CYP24A1, GPR6, PLA2G2D, SLC35F6, C1orf115, PRPS2, CCDC178, CIDEB, OR10S1, BIRC5, BOLA1, CD22, RGSL1, TMEM190, TMEM255B, GPR62, WDPCP, GRK4, ERN1,
LRRC36, GHRH, MRGPRX3, ACACB, TEX22, KBTBD12, GUCY2D, NPFF, MAGEB5, SYNC, BCLAF3, CDKAL1, TAL2, FHAD1, POLL, F7, FANCD2, CABCOCO1, PIGF, MGAM, ATP7B, P2RX2, FANK1, SLC6A19, ASTE1,
DEFB116, MAPK12, PJVK, ANXA9, CELA2A, STK40, TMEM231, PIERCE1, HOXA6, GJD4, FNDC11, CYP4F2, DENND3, OTOR, PRKCA, TAP1, CAPZA3, VEGFD, DLX4, RPAP1, GP1BA, HSPG2, PDK4, BEND3, AKR1D1,
RBIS, POF1B, CALR3, SMYD1, KRT28, LRRC72, BMPR1B, CAMP, ADRA2A, CRYGS, HFM1, HOXC13, DTL, NSUN6, PLA1A, KRT73, PTGR1, TLR8, LCMT2, HTR5A, PPEF2, LEP, IRGC, CRYZ, THUMPD2,
SMC1B, PNP, HOXD8, ARL14, LYZL4, STEAP3, QRICH1, LRRC18, EPB41L1, LIN54, LRRC52, IL6, VSIG1, GLB1L3, SLC15A5, KRT40, SPMAP2L, DYNLT2B, ITPKC, GLOD5, OR1L6, H1-3, ANGEL1, C1orf162, ZSCAN10,
EFHC2, HSD17B14, C2orf81, SERPINA5, RDM1, PIK3C2A, FAM124B, FOXS1, ZNF559-ZNF177, GJB5, PCK1, SRBD1, TEX28, MMP3, MTARC1, CLEC5A, SLC25A31, TTK, MYO1A, APOC2, TTBK1, ARMCX5, GIPC2, SNX8, CD19,
RPP21, BET1, H1-2, RPS27A, GFI1, GLTPD2, RNF139, KLK14, BTK, BBS10, WDR25, C3, TMBIM4, IGSF5, GCNT2, NUDCD2, ARFIP1, ST6GALNAC4, ACER1, DPP3, TBC1D8B, ASB5, USP43, DNAAF6, SCP2D1,
TSR3, KLK5, OR5J2, PATL1, TNPO1, CDKN2AIP, ADRA2C, RANBP6
